G2/MI transition of meiotic cell cycle
Xenopus tropicalis, Gene Ontology annotations

The cell cycle process in which a cell progresses from meiotic G2 phase to M phase of meiosis I.

Identifier: GO:0008315
Synonyms: meiotic cell cycle G2/MI phase transition; meiotic G2/MI phase transition; meiotic G2/MI transition
Parent terms: is a meiotic cell cycle phase transition; is a cell cycle G2/M phase transition; is a meiosis I cell cycle process
Aspect: biological process
Evidence codes: IEA electronic annotation

Genes annotated directly (1):
- ndc80 (NDC80 kinetochore complex component): acts upstream of or within, IEA
